# muscle structure development

Organism: Danio rerio
Source: FishEnrichr library Phenotype GeneRIF Predicted zscore
Set type: genes predicted for the term from their co-expression with genes already linked to it

Genes (75):
mmp2, rpl5a, cd2ap, frem1b, tgfb3, sox9a, notch3, fgfr2, krt8, jam3b, gli2a, erbb2, sparc, ajuba, jupa, creb3l2, dusp6, znf503, ybx1, myh10, col12a1b, fzd7a, lamb1a, plod1a, col18a1a,
pard6gb, tfap2c, hmcn2, vclb, sdc2, amotl2a, col1a1b, foxc1a, ephb4b, mmp14a, boc, lfng, rock2a, akt2, ntn2, smo, col4a6, sulf1, itgav, cnn2, net1, col4a5, gpc4, igf2bp1, itgb1a,
yap1, gfpt1, dlx3b, fbn3, dtnba, fgfr1a, lama5, lum, wnt5b, flncb, naca, wls, tp63, angptl2b, cdon, cav1, cemip2, fzd2, ackr3b, ptch2, rab11a, cdh2, cxcl12b, grhl1, ism1
